L-serine-phosphatidylethanolamine phosphatidyltransferase activity
Drosophila melanogaster, Gene Ontology annotations

Catalysis of the reaction: L-1-phosphatidylethanolamine + L-serine = L-1-phosphatidylserine + ethanolamine.

Identifier: GO:0106245
Parent terms: is a phosphotransferase activity, for other substituted phosphate groups
Aspect: molecular function
Evidence codes: EXP inferred from experiment; IEA electronic annotation; ISS sequence or structural similarity

Genes annotated directly (1):
- Pss (Phosphatidylserine synthase): enables, EXP PMID:31869331; IEA; ISS
